Organism: Canis lupus familiaris
Source: Gene Ontology annotations
Aspect: biological process
Evidence codes: IEA electronic annotation

Genes annotated directly (1):
- MPZ (myelin protein zero): involved in, IEA

Further genes annotated to more specific terms (2):
- SOX9 (SRY-box transcription factor 9)
- OTOR (otoraplin)

GO term: cell aggregation
The clustering together and adhesion of initially separate cells to form an aggregate. Examples include the clustering of unicellular organisms or blood cells in suspension and the condensation of mesenchymal cells during cartilage formation.
Identifier: GO:0098743
Parent terms: is a cellular process
Child terms with annotated genes: cartilage condensation (2)
